# DSP human tf ARCHS4 coexpression

Organism: Homo sapiens
Source: Enrichr library ARCHS4 TFs Coexp
Set type: genes whose expression correlates most with the named gene across public RNA-seq samples
Resource: http://amp.pharm.mssm.edu/archs4

Genes (299):
RORA, VPS13D, AHNAK2, ARL5A, PLA2G4E, DGAT2L6, F11R, ARHGEF34P, FAM25A, CSTA, IGSF3, SEMA3C, GALNT3, MMP10, LGR4, NLRP10, ALDH3B2, BNC1, KRT5, PERP, FZD6, ZNF750, AHNAK, KRT1, MICALL1,
FHIP1A, CTC-518B2.8, RPTN, SLC39A2, LCE3E, SACK1G, CNOT12, GJB3, HR, XKRX, GRHL1, SERPINA12, ENDOU, EXOC6B, MAL2, KRT6A, FAT2, MUC15, MYO5B, TMEM79, KRT80, KPLCE, CDH3, NIPAL1, CWH43,
CDC50B, FLG, KRT16P3, LYPD3, NET1, RNASE7, GRHL2, KIAA1671, TUFT1, DSG1, MPP7, SH3RF2, ASPRV1, ALS2CL, KPRP, SNX33, CAPNS2, KRT6C, RAD23B, DOCK9, SLC10A6, EVPL, KRT23, DSC2, EPS8L2,
CBLC, DEFB103B, ESRP2, CYP4F22, CLDN1, COBLL1, CLCA2, MYOF, LCE1B, ABCA12, FAT1, TRIM29, KLK5, LCE2C, KIAA1217, ARHGEF5, IL20RB, WFDC5, LORICRIN, SACK1B, CLTB, KRT6B, PTPN13, LAMB3, TM9SF3,
HDLBP, MYO1B, CPA4, AADACL3, TFAP2A, KRT77, ERBB3, SACK1H, A2ML1, NCKAP1, TANC1, SERPINB12, PLA2G4F, LSR, PTPRK, ITGA6, SH3D19, EPS8L1, PATJ, EPPK1, PROM2, GJB4, COL7A1, LCE2B, WFDC12,
KRT79, LAMA3, ITGB6, DMKN, CERS3, OVOL1, DUOXA1, PGLYRP4, JUP, NECTIN1, EPN3, LY6G6C, TP63, CD9, S100A7, RHOD, SPRR1B, LCE6A, KLF5, SDR16C5, CARD18, RAB25, DSC1, RNF39, ANXA8,
IL36RN, ANXA8L1, SOWAHB, CDSN, LAMC2, GOLGA4, ESRP1, PRSS8, RAPGEFL1, PSAPL1, LGALS7, FERMT1, ADGRF4, S100A14, ARHGEF35, AWAT1, SEMA3F, PTGFRN, CST6, SFN, CAST, PNLIPRP3, FOXN1, SH3PXD2A, DSG3,
SBSN, BNIPL, LIPM, IRF6, LY6D, YAP1, PIK3C2G, KRT10, PPP1R13L, LCE1C, ARHGEF28, NECTIN4, COL17A1, NHSL3, SDC1, HMCN1, PTHLH, HECTD1, SERPINB5, CALML5, FLG2, GJB5, KRT17, TGM1, TJP1,
ITPR3, GNG12, S100A7A, POF1B, SPRR2E, TNS4, ALOXE3, FLNB, ITPKC, ITPRID2, SDR9C7, SLK, ARHGEF37, AJUBA, CTNND1, GLTP, GJA1, KIF13A, ITGAV, HEPHL1, GJB6, MPZL2, SPRR1A, FAM110C, KLK7,
RARG, RHOV, DOCK1, ALOX12B, SERPINB13, SPINK5, GJB2, LCE2A, SPRR2G, PTPRF, KRT19, LIPK, XG, SCEL, LCE2D, PKP1, CDH1, KRT16, ABLIM1, C1orf116, ARFGEF2, PTPN3, AWAT2, NCCRP1, ARHGEF12,
TJP2, ST14, KRT75, SERINC2, CDC42BPG, PKP3, EHF, FGFBP1, SPINT1, MYO1D, IVL, PLA2G2F, KCNK7, CXCL14, PGLYRP3, SULT2B1, IFFO2, PPL, LCE1E, LAD1, PHLDB2, FABP5P7, LGALS7B, CALML3, NDFIP2,
AQP3, GAN, CASP14, CRYBG2, IDE, KRT14, ITGB4, RIPK4, GRHL3, SERPINB4, TACSTD2, LIMA1, KRT2, SLURP1, SACK1C, DSG2, AADACL2, GPR87, DST, CRYBG1, BCAM, ELOVL4, ALDH3A2, CDKN2B
